ZNF7 (Homo sapiens): relations recorded in curated interaction databases

ZNF7 interacts with ANOS1 (BioGRID) [PMID 33961781]; CBX6 (BioGRID) [PMID 33961781]; CUL3 (BioGRID) [PMID 35563538]; DGCR8 (IntAct/BioGRID) [PMID 28514442, 33961781]; FBXO28 (BioGRID) [PMID 33961781]; IPO8 (IntAct/BioGRID) [PMID 26496610]; MAPK3 (BIND/HPRD) [PMID 9155018]; MAPK6 (IntAct/BioGRID) [PMID 28514442, 33961781]; MAX (BIND) [PMID 12808131]; MYC (BIND) [PMID 12808131]; NEIL1 (BioGRID) [PMID 33961781]; NIFK (IntAct/BioGRID) [PMID 26186194, 28514442, 33961781]; NOP2 (BioGRID) [PMID 33961781]; NOTCH2 (BioGRID) [PMID 33961781]; RBM11 (IntAct) [PMID 35914814]; REXO4 (BioGRID) [PMID 33961781]; RPL7 (BioGRID/HPRD) [PMID 9268371]; RPS6 (BioGRID) [PMID 33961781]; SCRIB (BioGRID) [PMID 33961781]; SOX13 (BioGRID) [PMID 33961781]; SOX5 (BioGRID) [PMID 33961781]; TADA3 (IntAct/BioGRID/HPRD) [PMID 16169070]; TRIM28 (BioGRID) [PMID 33961781]; ZNF16 (IntAct) [PMID 21874239]; ZNF71 (IntAct/BioGRID) [PMID 28514442].